Transcription factor: ZNF423 (zinc finger protein 423)
Species: Homo sapiens
Database: ChEA3 tissue library, muscle
Content: genes co-expressed with the factor in samples of this tissue

Co-expressed genes (300):
TRAPPC9, SCN4A, CACNA1S, RYR1, EEF2K, C10orf71, ATP2B2, ATP2A1, STIM1, CAND2, CAMK2A, NOS1, ZNF592, NEURL1, RGMA, KBTBD12, KCNJ11, RXRA, FYCO1, SATB1, MAPT, TCEA3, FEM1A, SRL, NT5C1A,
PYGM, CECR2, SEMA6C, CEP85, PIK3C2B, PROB1, SPEG, ART1, COQ8A, ALDH1L1, SMTNL2, DOP1B, PARVB, MYBPC2, BIN1, TNNC2, JPH1, AKAP1, MAPK12, KLHL33, KCNJ12, SEMA4D, KCNA7, CAMK2B, ASB10,
PACSIN3, CACNB1, ARHGEF10L, TRAK1, STAT5B, MVB12B, EEPD1, TNNT3, DEPTOR, TACC2, RPL3L, ASB16, TMCC1, PLCD4, MYLK2, EEF1A2, MYBPC1, KANSL3, TADA2B, OBSCN, TCAP, SBK1, ZBTB18, CLCN1, CASQ1,
PACS2, DYRK1B, IPO13, THRA, PFKFB1, CIPC, PHKG1, RNF157, ANKRD23, MYOM2, SYNPO, SMTNL1, ANK1, SYPL2, DIP2C, ATP1A2, TNNI2, ADSS1, ZNF366, KCNT1, GPR157, MLXIP, CNNM4, RORC, POU6F1,
RGS9BP, BCL2, MEF2D, PADI2, KIF1C, MYADML2, NFATC1, TMEM38A, RNF123, FLII, TRIM54, UBE2D4, PRKCQ, LMOD3, USP2, MYOZ1, ANKRD39, P2RY2, COBL, ACSS2, CRY2, CLIC5, TTLL11, VAPB, STYXL2,
LRRC14B, LIMCH1, TMOD4, CLUH, PGM1, HJV, OGDH, RPUSD4, LRRC30, PRKN, TRIM7, RASA4, MBP, TNRC6C, ZNF710, PEBP4, MYPN, PLA2G4C, MAF, USP19, UBAC1, DUSP26, CNKSR1, MAST2, PIP4K2B,
MYOZ3, APOBEC2, MYLIP, CASTOR3P, EHBP1L1, PLPP7, AGPAT3, CLCN4, ENO3, MLLT6, THRB, FBXW4, SPTB, MTMR3, GPD1, ILRUN, KLHL38, DCAF5, LRRC20, FSD2, MYO18A, CASTOR2, CPEB3, ASB2, HSPA2,
PERM1, ANKRD40, CEP68, MAU2, GIMAP6, MKNK2, CACNG1, ADCY2, PFKM, MAVS, SGCA, TPPP, FHIP1A, ACHE, GIMAP8, DAPK2, FHOD1, C1orf21, DENND4B, TXLNB, C22orf39, C2orf68, ALDH5A1, ALKBH5, ASB8,
LONRF2, MN1, TOB2, PPP1R1A, PNPLA7, CBX7, VPS4A, TMEM52, PHF2, SVIL, TBC1D4, NRAP, TFEB, KCNS3, DIPK2B, GYS1, SLC29A2, DVL1, TEF, CARNS1, SLC24A3, PCBD2, CD38, SMARCA2, MYH14,
SRPK3, CPT1B, NRDC, LRRC2, SLC2A4, RHOBTB1, NEU3, HHATL, COX6A2, DGKZ, ADCY1, HOMER2, CACNA2D3, MYH2, ZNRF1, SOX13, DCAF8, RASA4B, FOXO4, PRKAR2A, PGAM2, IQSEC1, TRDN, DTNA, LDHD,
ARHGEF15, FAAH, TBX15, SLC27A1, AMPD1, SLC36A2, GAMT, AMIGO1, PTPN3, CHRNA10, RBFOX1, IDH2, CIROZ, ASB15, DYSF, TSPYL1, TPM2, FXYD1, CNNM3, ZBTB47, RET, ASB4, EPHB1, SGCG, PRKAG3,
RPP14, CAMK2G, MYOT, ZNF76, RILPL1, NMNAT3, TSPAN7, UBAP1L, EPS15L1, MYORG, HSPA12B, TLE1, FHL3, HIF1AN, TECR, CACNG6, DUSP29, DHRS7C, GPHN, GHR, MSS51, NOTCH4, FBXO40, FBXO31, POLR3E
